calcium channel activity
Aspergillus nidulans FGSC A4, Gene Ontology annotations

Enables the energy-independent facilitated diffusion of a calcium ion through a transmembrane aqueous pore or channel.

Identifier: GO:0005262
Parent terms: is a monoatomic cation channel activity; is a calcium ion transmembrane transporter activity
Child terms with annotated genes: voltage-gated calcium channel activity (2); stretch-activated, monoatomic cation-selective, calcium channel activity (2)
Aspect: molecular function
Evidence codes: IBA biological aspect of ancestor; IEA electronic annotation

Genes annotated directly (4):
- ANIA_08842 (protein mid1): enables, IEA
- ANIA_10250 (uncharacterized protein): enables, IBA; IEA
- cch1 (calcium channel protein CCH1): enables, IEA
- yvc1 (protein yvc1): enables, IBA; IEA

Genes annotated directly: enables, IBA (4):
- ANIA_04508 (protein bxiA)
- ANIA_05367 (uncharacterized protein)
- ANIA_01133 (Bax inhibitor-1 family protein)
- ANIA_09146 (uncharacterized protein)

Further genes annotated to more specific terms (3):
ANIA_05167, ANIA_06053, ANIA_07571
